Organism: Aspergillus nidulans FGSC A4
Source: Gene Ontology annotations
Aspect: biological process
Evidence codes: IBA biological aspect of ancestor; IEA electronic annotation

Genes annotated directly (2):
- ANIA_00443 (zinc-dependent alcohol dehydrogenase family protein): involved in, IBA
- ANIA_08843 (homoserine kinase): involved in, IEA

Further genes annotated to more specific terms (10):
- ANIA_03031 (threonine synthase THR4)
- ANIA_03866 (putative L-serine dehydratase)
- ANIA_07564 (threonine aldolase GLY1)
- aldA
- ANIA_04217 (putative L-serine dehydratase)
- alcA
- alcR
- ANIA_04793 (aspartate-semialdehyde dehydrogenase)
- ANIA_05426 (threonine aldolase family protein)
- AN2882

GO term: L-threonine metabolic process
The chemical reactions and pathways involving threonine (2-amino-3-hydroxybutyric acid), a polar, uncharged, essential amino acid found in peptide linkage in proteins.
Identifier: GO:0006566
Synonyms: threonine metabolism
Parent terms: is a proteinogenic amino acid metabolic process
Child terms with annotated genes: L-threonine catabolic process (7); L-threonine biosynthetic process (4)
